GO term: chemokine (C-C motif) ligand 2 signaling pathway
Species: Homo sapiens
Database: Gene Ontology annotations
Description: The series of molecular signals initiated by the binding of the C-C chemokine CCL2 to its receptor on the surface of a target cell, and ending with the regulation of a downstream cellular process, e.g. transcription.
Identifier: GO:0038148
Synonyms: CCL2 signaling pathway
Parent terms: is a chemokine-mediated signaling pathway
Aspect: biological process
Evidence codes: ISS sequence or structural similarity

Genes annotated directly (1):
- CCL2 (C-C motif chemokine ligand 2): involved in, ISS (occurs in artery)
